# episodic ataxia type 5

Organism: Mus musculus
Source: Alliance of Genome Resources disease annotations
Evidence codes: IEA electronic annotation

An episodic ataxia that is characterized by dysarthria and vertigo, develops in early childhood, and has material basis in autosomal dominant inheritance of mutation in the CACNB4 gene.

Associated genes (1):
- Cacnb4 (calcium channel, voltage-dependent, beta 4 subunit): implicated via orthology, IEA based on CACNB4 (Hsa)

Identifier: DOID:0050993
Synonyms: EA5
Parent terms: is a cerebellar ataxia; is a episodic ataxia
